ZNF132 (zinc finger protein 132)
Homo sapiens, ChEA3 tissue library, prostate

Content: genes co-expressed with the factor in samples of this tissue

Co-expressed genes (300):
ZIK1, FBXL17, NCAM2, AIDA, JPT2, SEC23B, NETO1, UFL1, CPNE3, KDM6A, ST13, PRKD1, CLCN3, VTA1, MANEA, CSMD1, TSPYL1, PMS2, MAGEE1, ZNF416, LYPD8, NUP93, UBQLN2, DSEL, ZNF772,
MIMS2, ZNF582, PEG3, FECH, KLHL1, GPR158, ZNF256, CDH1, PLGRKT, CCNI, RMND5A, ZFP28, AIG1, FOLH1, PRMT9, UBFD1, MYO6, BARD1, ZNF749, CNDP2, USP9Y, IGF2R, WDR88, GUSBP9, ST7,
SLITRK3, SVIP, WSB2, PLEKHB1, RAB3A, CMTM4, MRPS27, HTR2C, MAOA, DLG3, PNPO, NALF2, NAT2, PEBP1, GTF2H2C, ATP7A, PABPC5, MYRIP, NECAP1, FRG1GP, RDH12, PPP3CA, MMP16, CAPRIN1, PCYOX1L,
DSC2, PCDH11Y, OCLN, BX255923.2, ZSWIM3, LIMCH1, TIGD2, RP11-288G3.4, PLCB4, HOMEZ, BROX, MME, STRBP, PGM2, GPRASP2, RP11-555K2.2, GRK1, ASMTL, TIGD7, LARS2, STEAP1, TCP1, GRB10, THNSL1, EAF1,
AP1M2, MTMR1, SESN1, NONO, SEPTIN3, DDX6, SRR, KCNN2, RAB26, AC006116.27, ZKSCAN2, ALOX15, ZNF300, PIK3R2, PPP1R10, ATPAF2, FASTKD5, CDIPTOSP, SETD7, ENOPH1, LUZP2, GASK1B, LARP1, GTF2H2B, TP53TG3B,
LANCL2, ATP1B1, NUP54, ZNF287, KAT14, CYP2C19, C16orf96, RP11-350J20.9, IFT70A, PEX19, FAM120AOS, PTK2B, TP53TG3, MTND4P20, POLR2B, GYG2, TMEM33, GTF2H2, MYH10, TTLL1, CTD-2331H12.8, MRFAP1L1, CSAG3, EARS2, EIF2AK1,
FGFRL1, USP10, RP11-341B24.3, HACL1, CTC-359D24.3, RBM15B, MAPK1, FANCF, GMPR2, CDS1, SYNE4, AKTIP, RGS9BP, TAF7, TADA2B, ECHDC3, SRP14, TTC3P1, EDA, CYP2C18, NTS, MRFAP1, ST3GAL1, INPP5A, ZNF174,
SLC30A4, GULP1, VDAC1, EXOC3L1, EPB41L4B, TP53TG3F, FRAT2, SNRPN, TBC1D14, PEX12, GRSF1, HDHD2, LRBA, CBX6, ZNF134, HDAC2, ZNF304, ATP6V1A, GDF1, MPP2, AK8, ZBTB45, MAGEA10, ZDHHC9, ADGRG6,
COQ9, FBXO28, SUCLG2, POLD2, MACIR, TRUB1, HARS2, NIPSNAP3A, ZBTB33, ZNF883, ATIC, MID1IP1, H3C6, AC133551.1, ADAMTS1, ECH1, TSPYL4, PRDX2, GID8, CYSRT1, ABCD1, PAICS, DENND1B, ZNF57, FAM27D1,
PDCD2, RAB25, C9orf43, RP11-1415C14.3, SMIM10L1, GSK3B, SNN, IPPK, TCAIM, RP11-195E2.1, THRB, GSPT1, ZIC2, HSD11B2, CNNM4, ETFA, ARPIN-AP3S2, DDO, KBTBD7, RIMS1, ITPRID2, HEPN1, YWHAE, NSD1, ZNF730,
FHIP2A, VPS37A, FOXF2, OLA1, CD164, TNFRSF10D, ZBTB34, WDR82, STK35, PDHX, PRRG1, CYB5A, ZSCAN32, MICU3, CMAS, OCIAD1, DCTN5, GLYR1, MAGEA3, TUBB4A, RP11-496I2.5, NHERF1, BDP1, ADGRL1, SOWAHB,
ZNF420, ZNF821, TTLL6, NUS1, FRG1BP, MAGEA2, ZBED4, EFL1P2, UBE4A, OR8G3, VAMP7, MARVELD2, ATMIN, MFAP3L, PRMT5, GOT2, HACD3, ZFY, ATP6V1H, APH1B, NARS1, MID2, PAK2, PCSK6, DYRK1B
